Organism: Homo sapiens
Source: Human Reference Atlas ASCT+B tables
Organ: placenta full term
References: doi:10.1016/0198-8859(93)90138-Q; doi:10.1016/j.jim.2003.03.001; doi:10.1053/plac.2000.0559; doi:10.1095/biolreprod.106.055244; PMID:8804361

Gene markers (4):
- HLA-G (major histocompatibility complex, class I, G)
- KRT7 (keratin 7)
- MCAM (melanoma cell adhesion molecule)
- PLAC8 (placenta associated 8)

Cell type: extravillous trophoblast, placenta full term
Located in: chorionic ectoderm (from chorion); chorionic ectoderm (from chorionic plate); trophoblast island; septum
